PMC4388518-pone.0122396.s004.xls-Bio UP-Gene Symbol
Homo sapiens, Enrichr library Rummagene signatures

Study: PMC4388518
Set type: gene sets mined from supplementary tables of open-access papers
Resource: https://rummagene.com/

Labelled up (21):
ACLY, ACTA1, ANXA4, CRYAB, ELOVL6, FASN, GYS2, HLCS, HTRA4, LCN2, LEP, ME1, SCD, SDR16C5, SGCB, SLC11A1, SMPDL3A, SPP1, STMN2, TRARG1, TREH
